# PMC6308911-mmc1.xlsx-ENCODE IR IGH NGH-Unnamed 24 INSR

Organism: Homo sapiens
Source: Enrichr library Rummagene kinases
Set type: gene sets mined from supplementary tables of open-access papers
Resource: https://rummagene.com/

Genes (86):
- ADAM33 (ADAM metallopeptidase domain 33)
- AGFG2 (ArfGAP with FG repeats 2)
- ANGPT4 (angiopoietin 4)
- ANK3 (ankyrin 3)
- ANO4 (anoctamin 4)
- AR (androgen receptor)
- AVPR1A (arginine vasopressin receptor 1A)
- B4GALT6 (beta-1,4-galactosyltransferase 6)
- BCL2L1 (BCL2 like 1)
- CD302 (CD302 molecule)
- CEP290 (centrosomal protein 290)
- CERS4 (ceramide synthase 4)
- COL7A1 (collagen type VII alpha 1 chain)
- CRISPLD2 (cysteine rich secretory protein LCCL domain containing 2)
- CYP7B1 (cytochrome P450 family 7 subfamily B member 1)
- DNASE1L1 (deoxyribonuclease 1 like 1)
- DUSP1 (dual specificity phosphatase 1)
- DUSP2 (dual specificity phosphatase 2)
- DYNC1I1 (dynein cytoplasmic 1 intermediate chain 1)
- EFS (embryonal Fyn-associated substrate)
- ELMO1 (engulfment and cell motility 1)
- ENPP5 (ectonucleotide pyrophosphatase/phosphodiesterase family member 5)
- EPHB3 (EPH receptor B3)
- EPHX2 (epoxide hydrolase 2)
- F3 (coagulation factor III, tissue factor)
- FMO1 (flavin containing dimethylaniline monoxygenase 1)
- FRAS1 (Fraser extracellular matrix complex subunit 1)
- FZD3 (frizzled class receptor 3)
- GABRA5 (gamma-aminobutyric acid type A receptor subunit alpha5)
- GABRE (gamma-aminobutyric acid type A receptor subunit epsilon)
- GLYCTK (glycerate kinase)
- GNG11 (G protein subunit gamma 11)
- GPM6B (glycoprotein M6B)
- H1-3 (H1.3 linker histone, cluster member)
- IGF1 (insulin like growth factor 1)
- IGSF10 (immunoglobulin superfamily member 10)
- IL17RC (interleukin 17 receptor C)
- IL17RE (interleukin 17 receptor E)
- IL6 (interleukin 6)
- ITGA3 (integrin subunit alpha 3)
- KAZALD1 (Kazal type serine peptidase inhibitor domain 1)
- LARP6 (La ribonucleoprotein 6, translational regulator)
- LEP (leptin)
- LGI4 (leucine rich repeat LGI family member 4)
- LRFN4 (leucine rich repeat and fibronectin type III domain containing 4)
- MAF (MAF bZIP transcription factor)
- MET (MET proto-oncogene, receptor tyrosine kinase)
- MICALL1 (MICAL like 1)
- MTUS1 (microtubule associated scaffold protein 1)
- MX1 (MX dynamin like GTPase 1)
- MX2 (MX dynamin like GTPase 2)
- N4BP2 (NEDD4 binding protein 2)
- NCKAP5 (NCK associated protein 5)
- PDE3A (phosphodiesterase 3A)
- PFKL (phosphofructokinase, liver type)
- PSPH (phosphoserine phosphatase)
- RAMP1 (receptor activity modifying protein 1)
- RARRES2 (retinoic acid receptor responder 2)
- RBMS3 (RNA binding motif single stranded interacting protein 3)
- RGCC (regulator of cell cycle)
- RGS20 (regulator of G protein signaling 20)
- RPA2 (replication protein A2)
- RUNX1T1 (RUNX1 partner transcriptional co-repressor 1)
- SCN3A (sodium voltage-gated channel alpha subunit 3)
- SDK1 (sidekick cell adhesion molecule 1)
- SERPINB9 (serpin family B member 9)
- SFRP2 (secreted frizzled related protein 2)
- SFRP4 (secreted frizzled related protein 4)
- SLC16A12 (solute carrier family 16 member 12)
- SMPDL3A (sphingomyelin phosphodiesterase acid like 3A)
- SNRPE (small nuclear ribonucleoprotein polypeptide E)
- SPATA13 (spermatogenesis associated 13)
- TAFA2 (TAFA chemokine like family member 2)
- TBC1D1 (TBC1 domain family member 1)
- TCF4 (transcription factor 4)
- TERF1 (telomeric repeat binding factor 1)
- TLR3 (toll like receptor 3)
- TMEM119 (transmembrane protein 119)
- TNFRSF10A (TNF receptor superfamily member 10a)
- TNFRSF10B (TNF receptor superfamily member 10b)
- TNFRSF10C (TNF receptor superfamily member 10c)
- TNFRSF10D (TNF receptor superfamily member 10d)
- TPM2 (tropomyosin 2)
- TSPAN1 (tetraspanin 1)
- TSPO (translocator protein)
- XRCC1 (X-ray repair cross complementing 1)

Study: PMC6308911
